phosphatidylinositol catabolic process (GO:0031161)
Mus musculus, miEAA, GO Annotations indirect mature

microRNAs (5):
mmu-miR-223-3p mmu-miR-466d-5p mmu-miR-466i-5p mmu-miR-466k mmu-miR-466l-5p
